Bacterial Triosephosphate isomerase (Bact TPI)
Therapeutic Target Database, literature-reported target

Gene: Bact TPI
Synonyms: Triose-phosphate isomerase; TPI; TIM
Class: Intramolecular oxidoreductase
EC number: EC 5.3.1.1
Function: identical protein binding, triose-phosphate isomerase activity.

Drugs by highest clinical status
Investigative: 2-Phosphoglycolic Acid (inhibitor); Glycerol-2-Phosphate (inhibitor); 3-Hydroxypyruvic Acid (inhibitor); 3-Phosphoglycerol (inhibitor); 3-Phosphoglyceric Acid (inhibitor); 2-Phosphoglyceric Acid (inhibitor)
